Organism: Homo sapiens
Source: miEAA, miRTarBase mature

microRNAs (34):
hsa-miR-4451, hsa-let-7e-5p, hsa-miR-3663-3p, hsa-miR-6831-5p, hsa-let-7d-5p, hsa-miR-3925-5p, hsa-miR-29b-3p, hsa-miR-4751, hsa-miR-185-5p, hsa-miR-5091, hsa-miR-4500, hsa-miR-484, hsa-miR-7854-3p, hsa-miR-25-5p, hsa-miR-1224-5p, hsa-miR-5739, hsa-miR-1825, hsa-miR-3927-3p, hsa-miR-29c-3p, hsa-miR-29a-3p, hsa-let-7g-5p, hsa-let-7i-5p, hsa-miR-4644, hsa-miR-98-5p, hsa-let-7a-5p,
hsa-let-7b-5p, hsa-miR-5004-5p, hsa-let-7f-5p, hsa-miR-512-3p, hsa-miR-589-5p, hsa-let-7c-5p, hsa-miR-4730, hsa-miR-4306, hsa-miR-4458

microRNA set: RAB40C
